microRNA set: ethanolaminephosphotransferase activity (GO:0004307)
Species: Homo sapiens
Database: miEAA, GO Annotations indirect mature

microRNAs (76):
- hsa-miR-100-3p
- hsa-miR-124-3p
- hsa-miR-1253
- hsa-miR-125b-5p
- hsa-miR-1260a
- hsa-miR-1260b
- hsa-miR-129-5p
- hsa-miR-1324
- hsa-miR-145-5p
- hsa-miR-15a-5p
- hsa-miR-15b-5p
- hsa-miR-16-5p
- hsa-miR-183-5p
- hsa-miR-186-5p
- hsa-miR-188-3p
- hsa-miR-195-5p
- hsa-miR-23b-3p
- hsa-miR-26a-5p
- hsa-miR-3065-5p
- hsa-miR-30a-5p
- hsa-miR-3117-5p
- hsa-miR-3133
- hsa-miR-3156-3p
- hsa-miR-3200-5p
- hsa-miR-3646
- hsa-miR-3660
- hsa-miR-374a-5p
- hsa-miR-382-3p
- hsa-miR-4267
- hsa-miR-4269
- hsa-miR-4271
- hsa-miR-4438
- hsa-miR-4526
- hsa-miR-4533
- hsa-miR-4709-3p
- hsa-miR-4715-3p
- hsa-miR-4725-3p
- hsa-miR-4735-5p
- hsa-miR-4747-5p
- hsa-miR-4775
- hsa-miR-4797-3p
- hsa-miR-496
- hsa-miR-5089-5p
- hsa-miR-5093
- hsa-miR-5187-3p
- hsa-miR-5196-5p
- hsa-miR-545-5p
- hsa-miR-5581-3p
- hsa-miR-5582-5p
- hsa-miR-5589-3p
- hsa-miR-579-3p
- hsa-miR-580-3p
- hsa-miR-582-3p
- hsa-miR-590-3p
- hsa-miR-619-5p
- hsa-miR-6504-3p
- hsa-miR-6506-5p
- hsa-miR-6512-3p
- hsa-miR-664b-3p
- hsa-miR-670-3p
- hsa-miR-6715b-5p
- hsa-miR-6719-3p
- hsa-miR-6720-5p
- hsa-miR-6730-3p
- hsa-miR-6736-3p
- hsa-miR-6758-5p
- hsa-miR-6770-5p
- hsa-miR-6780b-5p
- hsa-miR-6783-5p
- hsa-miR-6856-5p
- hsa-miR-6872-3p
- hsa-miR-7-1-3p
- hsa-miR-7-2-3p
- hsa-miR-7151-3p
- hsa-miR-8080
- hsa-miR-875-3p
